Organism: Mus musculus
Source: Gene Ontology annotations
Aspect: biological process
Evidence codes: IDA direct assay; IMP mutant phenotype; ISO sequence orthology

Genes annotated directly (4):
- Jak1 (Janus kinase 1): acts upstream of or within, IMP (has input PR:000049778; has output PR:000037009) PMID:27671227; IMP (has input PR:000049977; has output PR:000049976) PMID:27671227; IMP (has input PR:000049979; has output PR:000049978) PMID:27671227
- Jak2 (Janus kinase 2): acts upstream of or within, IMP PMID:11821424; IDA PMID:12388746 | involved in, ISO
- Lif (leukemia inhibitory factor): acts upstream of or within, IDA PMID:15012602
- Osm (oncostatin M): acts upstream of or within, IDA PMID:15012602

Genes annotated directly: involved in, ISO (4):
- Ptk6 (PTK6 protein tyrosine kinase 6)
- Il15 (interleukin 15)
- Fer (FER tyrosine kinase)
- Il21 (interleukin 21)

GO term: tyrosine phosphorylation of STAT protein
The process of introducing a phosphate group to a tyrosine residue of a STAT (Signal Transducer and Activator of Transcription) protein.
Identifier: GO:0007260
Parent terms: is a peptidyl-tyrosine phosphorylation; part of cell surface receptor signaling pathway via JAK-STAT
